L-serine import across plasma membrane
Mus musculus, Gene Ontology annotations

The directed movement of L-serine into a cell.

Identifier: GO:1903812
Synonyms: L-serine import into cell
Parent terms: is a L-serine transport; is a serine import across plasma membrane; is a L-alpha-amino acid transmembrane transport
Aspect: biological process
Evidence codes: IEA electronic annotation; ISO sequence orthology; ISS sequence or structural similarity

Genes annotated directly (3):
- Slc38a5 (solute carrier family 38, member 5): involved in, ISS; ISO; IEA
- Slc1a4 (solute carrier family 1 (glutamate/neutral amino acid transporter), member 4): involved in, IEA; ISO
- Slc38a2 (solute carrier family 38, member 2): involved in, ISS; ISO; IEA
